# JHH-4

Organism: Homo sapiens
Source: Harmonizome dataset Klijn et al., Nat. Biotechnol., 2015 Cell Line Gene Expression Profiles
Set type: cell line
Association: gene-cell line associations by differential expression of gene across cell lines
Measurement: gene expression by RNA-seq

cell line derived from liver (Cancer Cell Line Encyclopedia)

High expression (624):
OTUB2, NLE1, HSPBP1, LOC440028, ADAP2, PSMC3IP, CLDN12, CCDC137, ABHD12, RUVBL2, SPEF1, MRPL12, MCTP1, JCAD, SNORD86, RBCK1, TLE1, DDX56, ARHGEF28, EFTUD2, ANKIB1, UBASH3B, SMOX, TMEM101, IRS1,
ARL16, TUSC2, ACLY, DMAC2, LEPROT, EIF6, MMS19, MYO19, PAFAH1B3, NR1H2, CYREN, GRB10, ARL4C, CKLF, CKLF-CMTM1, PON2, ZSCAN5B, LRRC20, DTYMK, WBP2, RRP12, FAAP100, G6PC3, C19orf48P, NT5C,
AP2S1, TRNP1, UBE2M, MRPL10, CIC, LAT, ERF, RAB5C, FKRP, VPS25, RSAD1, FTSJ3, GPS1, YKT6, LOC100507487, CCDC148, PAQR3, PRR19, CFAP69, SMG9, DNAAF19, COASY, SNORD23, SMTN, RIN1,
HGS, PIH1D1, ARL4D, RBM48, PITPNM3, PRPF40B, UTP18, LHB, HEXIM2, CHMP7, PEX1, CCT6A, TRIM28, CCDC25, EPN1, ATXN7L3, GATAD1, HOXA3, POLR2L, NAP1L1, PROSER3, CDK6, SLC25A10, C19orf25, MLX,
SPEG, MTCL1, FLJ45513, POLD2, FRMD4A, SUPT6H, CEP250, VCAN, NAT9, THOC5, SCARNA22, CFAP221, TUBG1, TMUB2, UQCC3, SNORD103A, RBM20, MMD, MRPL43, F2RL1, DCBLD2, AMT, XRN2, ARMC9, MYLK2,
NRAV, RBPMS, PKIB, PVR, NPC1, AXL, MACROD2, ACTR3C, MT1E, DYSF, LYPLA2, ABCB9, CASD1, NT5C3B, JUN, AURKC, AGBL3, METTL23, LASP1, RAB13, MACF1, GLIPR1, MYL6B, HDAC5, FZD2,
VMA12, SNORD103B, AATF, ODAD4, ADISSP, PITRM1, TAF6, HSPA12A, PNKP, PEA15, AKT1S1, PAQR5, CISD3, FMNL3, MRPL38, PEG10, AP1S1, LRRC61, LRRC46, ZNF787, POLDIP2, SP110, CENPBD2P, STEAP3, CHCHD5,
KCTD2, FMNL2, H3-5, C12orf75, ZNF446, IL11, UQCC1, RANGAP1, ALDH16A1, GOSR2, PCGF2, CYP51A1-AS1, ABTB2, ERAL1, GATD1, COX11, EIF2B2, NME1-NME2, LOC100507002, CXXC5, SOCS3, LEPR, MRPL45, NFKBIZ, NME2,
CCDC106, TSEN34, ANKS3, NMT1, CNN1, SUMF2, ARHGAP35, RTN4, WDR54, STXBP4, TLCD1, CFAP210, GPN1, GSK3A, RPS19BP1, TK1, PITRM1-AS1, MERTK, ZNF812P, HABP4, FGGY, DNAJB13, SLC20A1, GRWD1, GEMIN7,
KRR1, LMCD1, SPNS2, MALSU1, ITGA3, PAX6, SDF2, ADSL, SEMA3F, KRT10-AS1, ZBTB45, GSDME, DDX52, DEPDC1B, RGS5, DDX54, WDR91, KPNB1, STARD3, PPP1R15A, PPP1R37, NPC1L1, PRKCA, SAP30BP, KCNN4,
PRPF31, STX1A, NHS, ZDHHC16, NF2, EXOSC5, MT2A, SNF8, ISCA2, XTBD1, FAM133B, KCTD17, PLAAT3, POLD1, BCAR1, SP140L, KRT10, DBNL, TMEM86B, DNAH7, HROB, ERCC1, NOP56, STRA13, TMEM160,
GLRX, SYMPK, CYP27A1, DBF4B, NUDCD3, KCTD14, H3-3B, STRN4, HIPK2, SPSB2, PSENEN, HIF1AN, COLEC11, TACC3, COPRS, SP140, MZT2A, SNRNP70, RPA3, DEDD2, HCFC1R1, RDM1, COIL, TPM1, POLR1G,
TSPAN10, PDK2, OGFRL1, CHMP2A, PROCR, CENPM, ZNRF2P1, TAF15, GPD1, HYAL1, PPM1G, PAWR, NKIRAS2, MRPS16, TPCN1, CEP131, XYLT2, ZNF444, BAIAP2-DT, MRPS23, NUDC, LOC100132272, TRIM25, FIZ1, MIR4723,
LFNG, SLC25A3, KCND1, CSNK2A1, GLIS3, HEXIM1, PSMC5, SPTBN1, SCLY, TNFRSF12A, ZNF579, NDUFAF8, SLC22A1, MIR1182, ZNF221, FGFBP3, HKDC1, AHR, RNF115, SLC38A12, DNMBP, TRIB3, UBE2Z, TCIRG1, TBC1D20,
HSD17B1, RPL28, AKAP9, PARD3, KIF3C, RAB42, SCAF1, RABL2B, FTL, VCF1, ZNHIT3, MTAP, EPHB2, SNX11, IMPA2, PIGW, LOC100288798, LOC100506860, YIF1B, CORO1C, TARBP2, MGC16142, SNORA50C, DCTN1-AS1, MRPS12,
MYLK, TBXAS1, CEBPB, MYG1, CAD, VAPA, LOC145783, NUP85, ENKD1, XKR8, TGFBRAP1, ERBIN, FZD1, FAM89A, UBTD1, LAMA2, CTU1, SMYD5, EGLN2, AIF1L, RGS14, PPP1R2B, RPL13P5, KSR1, MINPP1,
APOL1, ITPA, TMEM158, AXDND1, CDK4, SNPH, SPATA1, MYO18A, PLEKHM1, BOK, PAF1, NOSIP, SQOR, LRWD1, MARCHF9, PRR12, SNRPD2, SLC4A7, E2F1, ZNF581, AKT2, NPC2, ARHGAP29, S100A3, ZC3H7B,
SCRN2, NOP53, GBF1, ALS2, ARHGEF10L, EYS, CFAP36, NABP1, LIG1, DRC10, NT5DC3, ADPRS, MYLK-AS1, VEZF1, NRSN2-AS1, PHB1, PHLDB1, SLC27A5, SNORD96A, DUSP3, SGSM2, MPST, CFAP73, RPL23P8, SHISAL2B,
LOC100506596, TM4SF19, NPHP1, LSM12, ITGA10, COPS7A, TYMSOS, DVL1, NFKBIB, FAM222B, RBBP9, RITA1, PHF19, SOX12, ANKRD40, NHERF2, PLCD3, CASKIN2, LIN7B, NUP62, CEP164, CITED2, ZNF460, SH3BP4, TYMS,
OCIAD2, CDK14, MRPS7, E2F7, DNAJB7, TAOK1, WIPF2, TEX28, PDCD2L, AHNAK2, PPME1, IMP4, RIBC1, ARFGAP1, ERVK3-1, RPL19, XRCC1, OXLD1, RECQL5, POLR2D, MT-TF, MMP24, GRAMD1A, CCDC85B, RPL23A,
IMPDH2, PHLDA1, RNASEH1-DT, ANAPC11, PLCB1, CYP3A5, TRAPPC12, MTG1, DSTNP2, INTS1, ZNF584, ZNF239, FBXO17, ASPSCR1, BCAT2, C1orf35, TMEM218, RPL23, PDGFC, NDUFAF3, SNRPB, EPS8, PRPSAP1, PNPLA2, TM4SF19-DYNLT2B,
SMIM29, MIEN1, CDK11B, PTRH2, C17orf100, IGF2BP3, PSPH, C11ORF48, NPLOC4, RPL13A, MRPS27, HSD3B7, MVB12A, NIPSNAP1, TRIM37, ATP2A1, MYH16, OGG1, MRPS26, RAB4B-EGLN2, BOC, UBXN1, SNORD12C, BTF3, ARMC7,
LRRC37BP1, TSPAN4, SNORD88C, SLC4A2, BIRC5, MITF, ZDHHC6, YWHAQ, AP2B1, AURKAIP1, MIR641, KCP, VPS37D, SNX8, KLHL29, SPSB1, PCLO, TBCB, RPL23AP7, TUBG2, GPN2, MIR1307, LEPROTL1, CNNM2, SNORD125,
PRKAG1, CSF1, SMIM26, DBN1, NOS1AP, METTL27, BHLHE41, PFKFB4, WDR45B, PSMB3, SDHAF1, POLRMT, TPGS1, KIRREL3, SCG5, SLC1A5, COA3, WNT3, CCDC57, SNORD33, TOMM22, SPATA17, SPHK2, BMF, ACACA,
BLTP2, SUPT4H1, GTPBP10, RFNG, NIPSNAP3B, NPAS1, METRN, SAMD4B, LIF, HHAT, YWHAH, BAX, CLTCL1, ZBTB18, ZNF815P, DEAF1, MIR3653, RSPH4A, KIFC3, ANKS1B, MIR4737, FDX2, NRM, BCL2L12

Low expression (678):
IMPDH1 MIER2 GRIP2 ZNF354A ELF4 FLJ23867 MTHFD2 ZNF117 QSOX1 MATN1 KLF13 EFNB1 INTS10 NSUN5P2 CDCA7 L3MBTL1 SNX4 SLC6A6 RLIM PRELID3A LOC202181 MATN1-AS1 KRABD5 UAP1L1 TMEM117
TANC2 RP2 LRFN4 FAR1 LHPP ARHGEF9 ATG4A PRR5 NXT2 SLC35F2 RGS10 SLC4A5 MBOAT2 NQO1 FOXN3 SNHG15 PCM1 ZNF701 TNKS FAM151A HK1 ZNF594 F12 LOC100507373 LY6G5C
PTPN18 TMED3 ARRDC4 GNPDA2 FAM219A FOXC1 SPECC1 ITPKB LMF1 VPS37A MAPK9 LAMB2P1 CNOT7 UBL3 AMER1 PJA1 MAGT1 OBSCN RHOU NUDT18 N4BP2L2 ARHGEF19 ZNF275 KCNC4 SLC25A36
DLEU2 ACAP2 TNFSF9 MCPH1 CACHD1 SLC4A8 LY6E FZD6 TRIM13 LPAR2 RTL6 RALGDS PNCK ZDHHC20 RAB3D BTG2 GARIN1A MTMR9 FBXL2 PFKP SMAD9 CAMKK1 UFM1 PTPRS MAP6D1
PARP11 PANX2 PCYOX1L RAB6A RSRC1 DMC1 EVI5L METRNL ERP44 SOX7 FAM174B C2orf92 UBR3 DLL4 MORF4L2-AS1 NFATC1 EGFL7 TBX1 RNF144A SLC39A4 PRH1 CLN8 CDKL5 ZNF141 REEP4
PSMD10 MSRA COPB2 B3GNT5 KIAA1143 ZDBF2 PBX4 MT-ND4L EPHB3 VPS36 PLCG2 KAZN C8orf58 GALNS HERC3 OTUD1 CHST5 PAN3 TP53I13 SLC7A5P1 XPO7 SLC51A ADGRL1 MPC1 ZNF808
PRR4 MYO15A PAQR8 EIF2AK3 ERCC5 NETO2 SUCLA2 CACNA2D2 MT-TE NFATC2 USP7 ZBTB43 PFKFB1 ZNF467 ABAT KCTD15 MYLK4 HTATSF1 IREB2 LOC100130950 PHF20L1 PCDH12 NOTCH3 ZNF354B CAPN7
MTMR7 UTP14C IGF1R WEE2-AS1 SLC25A42 BRME1 KIF15 KPNA1 SSBP3 ACYP2 TP53I11 PPDPF ZFPM1 KMT5B STON1 MT-ND6 NECTIN1 FAM53A FOXO1 ZNF761 TPSG1 ERICH1 SMARCA2 MACO1 PHF8
SUSD6 LRRC8C SORL1 ZNF641 MCF2L2 TUT7 GAPVD1 CCDC112 HMGN5 FDFT1 KDM3B THEMIS2 ZNF876P RNF6 GMIP C6orf62 MT-ND5 MICU2 PLPP2 CDK8 SLC66A3 ITFG1 SDHAP3 FCHSD1 KCNRG
ADAM10 TTF1 ACE PHC3 PABIR1 PPP1R13B PDXDC1 ERV3-1 SH3BGRL DNAJC3 XKR9 SCIMP PDZD4 PWWP2B NEIL2 TRAPPC9 SESN1 PLS3 ZNF148 PTK6 CBY3 GSTP1 AGAP2-AS1 SRPRB COG6
PTPRU DLGAP3 IL17D RASL11B SLC4A3 SIM2 PTK7 ZNF510 EEFSEC ACSL1 UBR2 MAPK14 OSBPL5 RNF135 XRN1 TIAM1 MIER3 SLC37A1 VASH1 ZP3 SLC25A35 PKNOX1 SRGAP3 ACOT11 ATP2A3
RIMKLB MED23 NDUFAB1 ATP11B ZNF770 COTL1 DENND4A KCNMB3 ASPNAT PRDM2 UNC5B GNG7 ZNF254 TNFRSF25 RFLNB TMEM121 N4BP3 MAML1 SH3YL1 STAC3 NFATC3 TINCR LONRF1 SIMC1 LDB3
MAN1C1 SENP5 MTIF3 DEPTOR FANCC WNK2 AP5M1 MPHOSPH8 PPP3CC ZNF391 GOLGA5 LOC100049716 CBLN3 ZNF318 LINC02878 ZNF160 AZIN1 CLK4 ASPRV1 CKAP2 COPG1 RPL23AP53 PGGT1B FYTTD1 RSPH1
HNRNPH2 ATP6V1A TAMM41 ULBP2 INTS14 DPP8 SLC44A2 OBI1 ZCCHC10 PPIE NIT2 NAAA CNOT8 CCDC181 RAB6B DCUN1D1 LOC100289511 VAMP2 RBM26 SLC46A3 ATAD2B TMEM51-AS1 PODXL2 RPS6KA2 AGPAT5
PIGX CUL4A ZNF251 DHRS12 FBXL3 COG3 HTATSF1P2 ALG11 KDM4B LOC100506207 CDC16 UPRT DAB2IP ADIRF STAG3 RLF LOC100129148 ZBTB33 VASH2 CCNJ ATP7A PROX2 TLE2 TMEM87A H6PD
ZNF596 UBXN4 GNRHR ZXDC MCIDAS LINC01278 TAF11 ADAMTS13 ZNF37A CABLES2 MGAT4A ATL1 SYCE2 ZNF75D PCDHB14 GPR180 SAP18 MORF4L1 B3GALT4 DNAJB11 RANBP9 CCAR2 FHIP2B CGAS GK5
RBFOX3 RABL3 LRRK1 DIP2C FAHD2B KCTD20 ZNF182 ESYT2 SRSF5 PITX1 PCDH1 ABHD16A TGDS FAM167A BRWD1 MED4 TENT5B SUGT1P3 RNF19A TRIB2 PTPN7 RPL36A-HNRNPH2 ARHGEF7 GSTM3 LOC100287015
ZMYM5 LOC100272217 ZNF611 CAPN3 VPS8 BIN3 LIG4 NAT1 UFL1 ARIH1 HYLS1 ARHGEF16 N4BP2 NRG4 PRAF2 LRRC57 SCRN1 OSBP MXD1 PIGY TEX22 RBAK SPIRE1 TXNRD3 LOC90784
SEC62 PPT1 ZNF578 ADIRF-AS1 FDX1 PAK1 REEP1 CAPN1 SLIT1 UGP2 NCR3LG1 EPS8L1 SDHAF3 CHD5 HDAC6 ZNF83 MYNN SSPOP IL10RB PPP6C EAF1 PDIA3P1 MYL9 RRM2B MAGED2
PIK3CA TBCCD1 SPIDR TERF2IP MTERF3 HDIP1 BGLAP PRICKLE3 TMEM39A PCSK6 SENP2 GSE1 GTF2E1 JAKMIP3 RAB14 MED12L CYB561 SLC7A8 ZNF813 RANGRF NTN1 ABLIM2 CLCN5 PSMA1 SAXO4
LTBP4 ZNF75A GFI1 TDRD3 ARL15 SNORA20 CDADC1 AP1G1 SUPT20H SPICE1 TMCC1 TSPYL2 CLPX DYRK1A LINS1 TXNDC11 NQO2 TFR2 ZNF35 PPP2R5C TM9SF2 SCARF2 NHSL1-AS1 JADE3 CHFR
HIPK3 RNF14 ALDH1L2 SYCP2 TLE3 PDS5B LRP3 PPP1R2 HECA FAM228B KIAA0040 TMEM50B LINC01530 OSTF1 DCHS1 TUBGCP5 PDIA3 SAYSD1 GALNT12 CEP63 HAPSTR1 KLHL42 EPOP AGAP2 IFT27
GIPR LBH ZNF398 RBBP6 ARMCX5 BIVM-ERCC5 NR4A1 OXCT1 SLC2A3 ULBP1 ADCK1 LOC401052 HYCC2 MSL2 CNOT6 ARID4A APOOL IRAK4 LOC390806 PPP4R1L KLHL20 ANO1 USP27X WBP4 SNORA2C
ATP6AP2 PRKCD DIS3 CAMK1D ZMYM6 BORA LNX2 TRPV4 COX6C AGAP11 BTBD1 MALAT1 RNF103 ZNF91 ZBED5 SPTSSA PROM2 AP5B1 ARRB1 MCC MEGF6 C6orf132 CPAP ERI1 FGD3
ADCK2 RESF1 PAK2 PLAUR ZNF600 DNAJC17 SCML2 ASS1 NEURL1B SPIN4 ABHD13 ZNF14 SNORA59A DLX1 LMBRD2 LUC7L2 PTGR3 CASP3 POLR3D GMDS SKP1 P4HA1 TSNARE1 OPA1 SETX
INTS8 CTNNBIP1 DDHD2 NFKB1 ZNF853 RASIP1 C8orf44-SGK3 NODAL INTS6 ELF2 ITGAX ZNF250 SEC24A EFNB2 REM2 PPP4R3A PHACTR1 TAF7 NKD1 C19orf38 HS6ST1 USF3 GNB4 RAD51 ETFA
ZNF321P SMC5 LTK EMP2 GFM1 RNF169 ELL PRP4K ACTR10 STON1-GTF2A1L MFSD1 PCDHB9 SKP2 ATOSA SUDS3 CLK1 BKGD SLC7A5 ZNF589 ZMYM2 WNT9A NUP58 RALGPS1 ZNF888 ACER3
MYLIP SOCS4 PDE8B
